Organism: Homo sapiens
Source: Enrichr library Reactome Pathways 2024
Set type: genes taking part in a curated pathway
Resource: https://reactome.org/download-data

Genes (9):
HSPA8, PLIN2, PLIN3, PRKAA2, PRKAB1, PRKAB2, PRKAG1, PRKAG2, PRKAG3

Gene list: Lipophagy
